# developmental and epileptic encephalopathy 14

Organism: Homo sapiens
Source: Alliance of Genome Resources disease annotations
Evidence codes: IAGP association of genotype and phenotype; IEA electronic annotation

A developmental and epileptic encephalopathy characterized by refractory focal seizures developing by 6 months of age and arrest of psychomotor development that has material basis in heterozygous mutation in the KCNT1 gene on chromosome 9q34.

Associated genes (1):
- KCNT1 (potassium sodium-activated channel subfamily T member 1): implicated via orthology, IEA based on Kcnt1 (Mmu) | implicated, IAGP

Identifier: DOID:0080439
Synonyms: DEE14; early infantile epileptic encephalopathy 14; EIEE14; malignant migrating partial seizures of infancy; MMPSI
Parent terms: is a early infantile epileptic encephalopathy; is a autosomal dominant disease; is a developmental and epileptic encephalopathy
